Organism: Xenopus tropicalis
Source: Alliance of Genome Resources disease annotations
Evidence codes: IEA electronic annotation

Associated genes (1):
- ttn (titin): implicated via orthology, IEA based on TTN (Hsa)

Disease: hypertrophic cardiomyopathy 9
A familial hypertrophic cardiomyopathy that has material basis in heterozygous mutation in the TTN gene on chromosome 2q31.
Identifier: DOID:0110315
Synonyms: cardiomyopathy, familial hypertrophic, 9; CMH9
Parent terms: is a familial hypertrophic cardiomyopathy
